Organism: Homo sapiens
Source: Human Phenotype Ontology gene annotations (part 2 of 2)

Genes with this phenotype in their diseases, continued:
- MYH14: MYH14-related peripheral neuropathy-myopathy-hoarseness-hearing loss syndrome (ORPHA:397744, frequent)
- MYH7: MYH7-related skeletal myopathy (OMIM:160500, 1/1)
- MYOT: Distal myotilinopathy (ORPHA:98911, very frequent)
- MYPN: Childhood-onset nemaline myopathy (ORPHA:171439, frequent)
- NAGLU: Charcot-Marie-Tooth disease axonal type 2V (OMIM:616491, 10/21)
- NARS1: neurodevelopmental disorder with microcephaly, impaired language, and gait abnormalities (OMIM:619091, 10/15); neurodevelopmental disorder with microcephaly, impaired language, epilepsy, and gait abnormalities (OMIM:619092, 3/7)
- NARS2: combined oxidative phosphorylation defect type 24 (OMIM:616239)
- NAV3: neurodevelopmental disorder with poor or absent speech, dysmorphic facies, and behavioral abnormalities (OMIM:621182, 1/1)
- NDRG1: Charcot-Marie-Tooth disease type 4D (OMIM:601455)
- NDUFA1 (NADH:ubiquinone oxidoreductase subunit A1): mitochondrial complex I deficiency, nuclear type 12 (OMIM:301020, 1/2)
- NDUFA9: mitochondrial complex I deficiency, nuclear type 26 (OMIM:618247)
- NDUFAF2: mitochondrial complex I deficiency, nuclear type 10 (OMIM:618233, 1/1)
- NDUFS4: mitochondrial complex I deficiency, nuclear type 1 (OMIM:252010)
- NEB: nemaline myopathy 2 (OMIM:256030); Typical nemaline myopathy (ORPHA:171436, frequent); Intermediate nemaline myopathy (ORPHA:171433, frequent); 1 more
- NECAP1: Non-specific early-onset epileptic encephalopathy (ORPHA:442835, frequent)
- NEFH: Charcot-Marie-Tooth disease axonal type 2CC (OMIM:616924)
- NEFL (neurofilament light chain): Autosomal dominant Charcot-Marie-Tooth disease type 2E (ORPHA:99939, frequent); Charcot-Marie-Tooth disease type 2E (OMIM:607684, 1/2); Charcot-Marie-Tooth disease type 1F (OMIM:607734, 4/9); 1 more
- NFASC: neurodevelopmental disorder with central and peripheral motor dysfunction (OMIM:618356)
- NGLY1 (N-glycanase 1): Alacrimia-choreoathetosis-liver dysfunction syndrome (ORPHA:404454, occasional); congenital disorder of deglycosylation 1 (OMIM:615273, 6/8)
- NOTCH2NLC: neuronal intranuclear inclusion disease (OMIM:603472); oculopharyngodistal myopathy 3 (OMIM:619473, 7/7)
- NTRK2 (neurotrophic receptor tyrosine kinase 2): Non-specific early-onset epileptic encephalopathy (ORPHA:442835, frequent)
- NUS1: Non-specific early-onset epileptic encephalopathy (ORPHA:442835, frequent)
- PACS2: Non-specific early-onset epileptic encephalopathy (ORPHA:442835, frequent)
- PARN: Hoyeraal-Hreidarsson syndrome (ORPHA:3322, occasional)
- PARS2: Non-specific early-onset epileptic encephalopathy (ORPHA:442835, frequent)
- PDHB: pyruvate dehydrogenase E1-beta deficiency (OMIM:614111, 1/2)
- PEX1: peroxisome biogenesis disorder 1A (Zellweger) (OMIM:214100); Deafness-enamel hypoplasia-nail defects syndrome (ORPHA:3220, occasional)
- PEX10: peroxisome biogenesis disorder 6B (OMIM:614871, occasional)
- PEX12: peroxisome biogenesis disorder type 3B (OMIM:266510)
- PEX2: peroxisome biogenesis disorder 5B (OMIM:614867)
- PEX5 (peroxisomal biogenesis factor 5): rhizomelic chondrodysplasia punctata type 5 (OMIM:616716, 2/4)
- PEX6: Deafness-enamel hypoplasia-nail defects syndrome (ORPHA:3220, occasional)
- PEX7: adult Refsum disease (OMIM:266500)
- PGBD5: neurodevelopmental disorder with seizures, hypotonia, and variable spasticity (OMIM:621482, 2/9)
- PGM3 (phosphoglucomutase 3): immunodeficiency 23 (OMIM:615816)
- PHKA1: Glycogen storage disease due to muscle phosphorylase kinase deficiency (ORPHA:715, occasional)
- PHKG1: Glycogen storage disease due to muscle phosphorylase kinase deficiency (ORPHA:715, occasional)
- PHYH: adult Refsum disease (OMIM:266500)
- PIEZO2: arthrogryposis- oculomotor limitation-electroretinal anomalies syndrome (OMIM:108145, 3/3)
- PIGB: developmental and epileptic encephalopathy, 80 (OMIM:618580, 1/11)
- PIGG: Early-onset epilepsy-intellectual disability-brain anomalies syndrome (ORPHA:488635, frequent); intellectual disability, autosomal recessive 53 (OMIM:616917)
- PIGN: multiple congenital anomalies-hypotonia-seizures syndrome 1 (OMIM:614080); Multiple congenital anomalies-hypotonia-seizures syndrome (ORPHA:280633, frequent)
- PIK3R5 (phosphoinositide-3-kinase regulatory subunit 5): ataxia with oculomotor apraxia type 3 (OMIM:615217, 1/4)
- PLP1: Pelizaeus-Merzbacher spectrum disorder (OMIM:312080, 4/7)
- PMM2 (phosphomannomutase 2): PMM2-congenital disorder of glycosylation (OMIM:212065); PMM2-CDG (ORPHA:79318, frequent)
- PMP22: Charcot-Marie-Tooth disease type 1A (ORPHA:101081, frequent); Hereditary neuropathy with liability to pressure palsies (ORPHA:640, occasional); Charcot-Marie-Tooth disease type 1E (OMIM:118300); 5 more
- PMPCA: autosomal recessive spinocerebellar ataxia 2 (OMIM:213200, occasional)
- PNKP: microcephaly, seizures, and developmental delay (OMIM:613402, occasional); Charcot-Marie-Tooth disease type 2B2 (OMIM:605589)
- PNPLA6: Oliver-McFarlane syndrome (OMIM:275400, 1/1); Boucher-Neuhauser syndrome (OMIM:215470, 11/11)
- PNPT1: combined oxidative phosphorylation defect type 13 (OMIM:614932, 1/1)
- PODXL: Atypical juvenile parkinsonism (ORPHA:391411, frequent)
- POLG: Autosomal dominant progressive external ophthalmoplegia (ORPHA:254892, occasional); progressive external ophthalmoplegia with mitochondrial DNA deletions, autosomal recessive 1 (OMIM:258450); Autosomal recessive progressive external ophthalmoplegia (ORPHA:254886, occasional); 3 more
- POLG2: Autosomal dominant progressive external ophthalmoplegia (ORPHA:254892, occasional)
- POLR3B: Charcot-Marie-Tooth disease, demyelinating, IIA 1I (OMIM:619742, 1/6)
- POMGNT1 (protein O-linked mannose N-acetylglucosaminyltransferase 1 (beta 1,2-)): Walker-Warburg syndrome (ORPHA:899, very frequent)
- POMGNT2: Walker-Warburg syndrome (ORPHA:899, very frequent)
- POMK: Walker-Warburg syndrome (ORPHA:899, very frequent); muscular dystrophy-dystroglycanopathy type C12 (OMIM:616094, 2/2)
- POMT1: Walker-Warburg syndrome (ORPHA:899, very frequent)
- POMT2: Walker-Warburg syndrome (ORPHA:899, very frequent); muscular dystrophy-dystroglycanopathy (congenital with impaired intellectual development), type B, 2 (OMIM:613156)
- POU1F1: Hypothyroidism due to deficient transcription factors involved in pituitary development or function (ORPHA:226307, frequent)
- PPOX: Variegate porphyria (ORPHA:79473, occasional)
- PPP1R21 (protein phosphatase 1 regulatory subunit 21): neurodevelopmental disorder with hypotonia, facial dysmorphism, and brain abnormalities (OMIM:619383, 3/3)
- PPP2R5C: Houge-Janssens syndrome 4 (OMIM:621185, 1/21)
- PPP3CA: Non-specific early-onset epileptic encephalopathy (ORPHA:442835, frequent)
- PRDM12: congenital insensitivity to pain-hypohidrosis syndrome (OMIM:616488, 5/17)
- PRDM13: cerebellar dysfunction, impaired intellectual development, and hypogonadotropic hypogonadism (OMIM:619761, 2/3); pontocerebellar hypoplasia, IIA 17 (OMIM:619909, 2/4)
- PROP1: Hypothyroidism due to deficient transcription factors involved in pituitary development or function (ORPHA:226307, frequent)
- PRX (periaxin): Charcot-Marie-Tooth disease type 3 (OMIM:145900)
- PSAP: Metachromatic leukodystrophy, adult form (ORPHA:309271, frequent); Metachromatic leukodystrophy, juvenile form (ORPHA:309263, frequent); Krabbe disease due to saposin A deficiency (OMIM:611722, 1/1); 3 more
- PTF1A: permanent neonatal diabetes mellitus-pancreatic and cerebellar agenesis syndrome (OMIM:609069, very rare)
- PTRH2: neurologic, endocrine, and pancreatic disease, multisystem, infantile-onset 1 (OMIM:616263)
- PUM1: neurodevelopmental disorder with motor abnormalities, seizures, and facial dysmorphism (OMIM:620719, 2/2)
- PYROXD1: myofibrillar myopathy 8 (OMIM:617258, 9/9)
- QRICH1: Ververi-Brady syndrome 1 (OMIM:617982, 1/3)
- RAB7A: Charcot-Marie-Tooth disease type 2B (OMIM:600882)
- RAI1 (retinoic acid induced 1): Smith-Magenis syndrome (ORPHA:819, very frequent); Smith-Magenis syndrome (OMIM:182290, 10/16)
- RAP1GDS1: Alfadhel syndrome (OMIM:620655, 2/2)
- REEP1: spinal muscular atrophy, distal, autosomal recessive, 6 (OMIM:620011, 1/1)
- RETREG1: neuropathy, hereditary sensory and autonomic, type 2A (OMIM:201300); neuropathy, hereditary sensory and autonomic, type 2B (OMIM:613115)
- RFC1: cerebellar ataxia with neuropathy and bilateral vestibular areflexia syndrome (OMIM:614575, 7/12)
- RMND1: combined oxidative phosphorylation defect type 11 (OMIM:614922, 2/5)
- RNASEH1: progressive external ophthalmoplegia with mitochondrial DNA deletions, autosomal recessive 2 (OMIM:616479, 1/4)
- RNF113A: Trichothiodystrophy (ORPHA:33364, occasional)
- RNF170: autosomal dominant sensory ataxia 1 (OMIM:608984, 2/2)
- RRM1: Autosomal recessive progressive external ophthalmoplegia (ORPHA:254886, occasional)
- RRM2B (ribonucleotide reductase regulatory TP53 inducible subunit M2B): progressive external ophthalmoplegia with mitochondrial DNA deletions, autosomal dominant 5 (OMIM:613077, occasional); Autosomal dominant progressive external ophthalmoplegia (ORPHA:254892, occasional)
- RTEL1: Hoyeraal-Hreidarsson syndrome (ORPHA:3322, occasional)
- RUBCN: Autosomal recessive cerebellar ataxia-epilepsy-intellectual disability syndrome due to RUBCN deficiency (ORPHA:404499, very frequent)
- RXYLT1: Walker-Warburg syndrome (ORPHA:899, very frequent)
- RYR1: Benign Samaritan congenital myopathy (ORPHA:324581, very frequent); central core myopathy (OMIM:117000, 6/8)
- SBF2 (SET binding factor 2): Charcot-Marie-Tooth disease type 4B2 (OMIM:604563)
- SCN1A: Non-specific early-onset epileptic encephalopathy (ORPHA:442835, frequent)
- SCN3A: Non-specific early-onset epileptic encephalopathy (ORPHA:442835, frequent)
- SCN8A: Non-specific early-onset epileptic encephalopathy (ORPHA:442835, frequent)
- SCN9A: neuropathy, hereditary sensory and autonomic, type 2A (OMIM:201300)
- SCO2: cardioencephalomyopathy, fatal infantile, due to cytochrome c oxidase deficiency 1 (OMIM:604377, 9/10)
- SCYL1: acute infantile liver failure-cerebellar ataxia-peripheral sensory motor neuropathy syndrome (OMIM:616719, 2/3); Acute infantile liver failure-cerebellar ataxia-peripheral sensory motor neuropathy syndrome (ORPHA:466794, frequent)
- SELENON: Rigid spine syndrome (ORPHA:97244, frequent)
- SEPTIN9: amyotrophic neuralgia (OMIM:162100, occasional)
- SETX (senataxin): spinocerebellar ataxia, autosomal recessive, with axonal neuropathy 2 (OMIM:606002, 4/18)
- SHANK3: Phelan-McDermid syndrome (OMIM:606232)
- SIL1: Marinesco-Sjögren syndrome (ORPHA:559, occasional)
- SLC13A5: Non-specific early-onset epileptic encephalopathy (ORPHA:442835, frequent)
- SLC1A2 (solute carrier family 1 member 2): Non-specific early-onset epileptic encephalopathy (ORPHA:442835, frequent)
- SLC25A1: myasthenic syndrome, congenital, 23, presynaptic (OMIM:618197, 1/3)
- SLC25A19: progressive demyelinating neuropathy with bilateral striatal necrosis (OMIM:613710)
- SLC25A4: Autosomal dominant progressive external ophthalmoplegia (ORPHA:254892, occasional); mitochondrial DNA depletion syndrome 12A (cardiomyopathic type), autosomal dominant (OMIM:617184, 3/7)
- SLC25A46: Pontocerebellar hypoplasia type 1 (ORPHA:2254, very frequent); neuropathy, hereditary motor and sensory, type 6B (OMIM:616505)
- SLC35A1: SLC35A1-congenital disorder of glycosylation (OMIM:603585)
- SLC38A3: Non-specific early-onset epileptic encephalopathy (ORPHA:442835, frequent)
- SLC5A5: Familial thyroid dyshormonogenesis (ORPHA:95716, occasional)
- SLC5A7: neuronopathy, distal hereditary motor, type 7A (OMIM:158580)
- SMN1: spinal muscular atrophy, type III (OMIM:253400)
- SMN2: spinal muscular atrophy, type III (OMIM:253400)
- SMPD1: Niemann-Pick disease type A (OMIM:257200)
- SNIP1: psychomotor retardation, epilepsy, and craniofacial dysmorphism (OMIM:614501, 35/35)
- SNRPN: Prader-Willi syndrome due to translocation (ORPHA:177907, occasional)
- SNX14: Intellectual disability-coarse face-macrocephaly-cerebellar hypotrophy syndrome (ORPHA:397709, occasional); autosomal recessive spinocerebellar ataxia 20 (OMIM:616354, 5/6)
- SOX10: PCWH syndrome (OMIM:609136)
- SPTLC1: amyotrophic lateral sclerosis 27, juvenile (OMIM:620285, 2/3); neuropathy, hereditary sensory and autonomic, type 1A (OMIM:162400)
- SQSTM1 (sequestosome 1): Frontotemporal dementia with motor neuron disease (ORPHA:275872, occasional); frontotemporal dementia and/or amyotrophic lateral sclerosis 3 (OMIM:616437)
- STAC3: Bailey-Bloch congenital myopathy (OMIM:255995)
- STX16: Pseudohypoparathyroidism type 1B (ORPHA:94089, occasional)
- SUCLA2: Mitochondrial DNA depletion syndrome, encephalomyopathic form with methylmalonic aciduria (ORPHA:1933, very frequent); mitochondrial DNA depletion syndrome, encephalomyopathic form with methylmalonic aciduria (OMIM:612073)
- SYNE1 (spectrin repeat containing nuclear envelope protein 1): arthrogryposis multiplex congenita 3, myogenic type (OMIM:618484, 1/1); Autosomal recessive myogenic arthrogryposis multiplex congenita (ORPHA:319332, very frequent)
- SYNGAP1: Non-specific early-onset epileptic encephalopathy (ORPHA:442835, frequent)
- SYNJ1: Non-specific early-onset epileptic encephalopathy (ORPHA:442835, frequent); Atypical juvenile parkinsonism (ORPHA:391411, frequent)
- SYT2 (synaptotagmin 2): congenital myasthenic syndrome 7 (OMIM:616040)
- SZT2: developmental and epileptic encephalopathy, 18 (OMIM:615476); Non-specific early-onset epileptic encephalopathy (ORPHA:442835, frequent)
- TAOK1: developmental delay with or without intellectual impairment or behavioral abnormalities (OMIM:619575, 1/8)
- TARDBP: Frontotemporal dementia with motor neuron disease (ORPHA:275872, occasional)
- TARS1: Trichothiodystrophy (ORPHA:33364, occasional)
- TBC1D23: pontocerebellar hypoplasia, type 11 (OMIM:617695)
- TBC1D24: DOORS syndrome (ORPHA:79500, frequent); DOORS syndrome (OMIM:220500)
- TBCK: hypotonia, infantile, with psychomotor retardation and characteristic facies 3 (OMIM:616900, 20/25)
- TBK1 (TANK binding kinase 1): Frontotemporal dementia with motor neuron disease (ORPHA:275872, occasional); frontotemporal dementia and/or amyotrophic lateral sclerosis 4 (OMIM:616439)
- TERC (telomerase RNA component): Hoyeraal-Hreidarsson syndrome (ORPHA:3322, occasional)
- TERT: Hoyeraal-Hreidarsson syndrome (ORPHA:3322, occasional)
- TG: Familial thyroid dyshormonogenesis (ORPHA:95716, occasional)
- TINF2: Hoyeraal-Hreidarsson syndrome (ORPHA:3322, occasional)
- TK2: Autosomal recessive progressive external ophthalmoplegia (ORPHA:254886, occasional)
- TMCO1: craniofacial dysmorphism, skeletal anomalies, and impaired intellectual development 1 (OMIM:213980, 9/10)
- TMEM240 (transmembrane protein 240): spinocerebellar ataxia type 21 (OMIM:607454)
- TOP3A: Autosomal recessive progressive external ophthalmoplegia (ORPHA:254886, occasional)
- TPI1: triosephosphate isomerase deficiency (OMIM:615512)
- TPM2: congenital myopathy 23 (OMIM:609285); Typical nemaline myopathy (ORPHA:171436, frequent); Childhood-onset nemaline myopathy (ORPHA:171439, frequent)
- TPM3: Intermediate nemaline myopathy (ORPHA:171433, frequent); Childhood-onset nemaline myopathy (ORPHA:171439, frequent)
- TPO: Familial thyroid dyshormonogenesis (ORPHA:95716, occasional)
- TRAK1 (trafficking kinesin protein 1): Non-specific early-onset epileptic encephalopathy (ORPHA:442835, frequent)
- TRAPPC11: TRAPPC11-related limb-girdle muscular dystrophy R18 (ORPHA:369840, frequent)
- TRIM32 (tripartite motif containing 32): autosomal recessive limb-girdle muscular dystrophy type 2H (OMIM:254110)
- TRIM63: hypertrophic cardiomyopathy 31 (OMIM:621270, 1/1)
- TRIM8: focal segmental glomerulosclerosis and neurodevelopmental syndrome (OMIM:619428, 1/5)
- TRMT5: combined oxidative phosphorylation defect type 26 (OMIM:616539, 1/2)
- TRMU: Mitochondrial myopathy with reversible cytochrome C oxidase deficiency (ORPHA:254864, frequent)
- TRPV4: autosomal dominant distal hereditary motor neuronopathy 8 (OMIM:600175); scapuloperoneal spinal muscular atrophy, autosomal dominant (OMIM:181405); Charcot-Marie-Tooth disease axonal type 2C (OMIM:606071)
- TSEN15: pontocerebellar hypoplasia, type 2F (OMIM:617026, 1/4)
- TSHB: Isolated thyroid-stimulating hormone deficiency (ORPHA:90674, frequent)
- TSHR: Hypothyroidism due to TSH receptor mutations (ORPHA:90673, occasional)
- TSPYL1: Sudden infant death-dysgenesis of the testes syndrome (ORPHA:168593, frequent)
- TTR (transthyretin): amyloidosis, hereditary systemic 1 (OMIM:105210)
- TUBA8: Polymicrogyria with optic nerve hypoplasia (ORPHA:250972, very frequent)
- TWNK: Perrault syndrome 5 (OMIM:616138); Autosomal dominant progressive external ophthalmoplegia (ORPHA:254892, occasional); progressive external ophthalmoplegia with mitochondrial DNA deletions, autosomal dominant 3 (OMIM:609286); 2 more
- UBA5 (ubiquitin like modifier activating enzyme 5): Non-specific early-onset epileptic encephalopathy (ORPHA:442835, frequent)
- UBAP2L: neurodevelopmental disorder with impaired language, behavioral abnormalities, and dysmorphic facies (OMIM:620494, 2/2)
- UFSP2: Non-specific early-onset epileptic encephalopathy (ORPHA:442835, frequent)
- UNC13A: neurodevelopmental disorder with hypotonia, epilepsy, and absent speech (OMIM:621455, 1/1)
- VAPB: autosomal dominant adult-onset proximal spinal muscular atrophy (OMIM:182980, 8/8)
- VCP: Frontotemporal dementia with motor neuron disease (ORPHA:275872, occasional)
- VPS13A: VPS13A-related neurodegenerative disease (OMIM:200150, 1/2)
- VPS33A: mucopolysaccharidosis-plus syndrome (OMIM:617303, 3/5); Mucopolysaccharidosis-like syndrome with congenital heart defects and hematopoietic disorders (ORPHA:505248, frequent)
- VRK1: neuronopathy, distal hereditary motor, autosomal recessive 10 (OMIM:620542, 6/8); Pontocerebellar hypoplasia type 1 (ORPHA:2254, very frequent)
- VWA1: neuronopathy, distal hereditary motor, autosomal recessive 7 (OMIM:619216, 8/16)
- WARS1: neuronopathy, distal hereditary motor, type 9 (OMIM:617721)
- WDR81: cerebellar ataxia, impaired intellectual development, and dysequilibrium syndrome 2 (OMIM:610185)
- WDR83OS: neurodevelopmental disorder with variable familial hypercholanemia (OMIM:621016, 1/8)
- WNK1: neuropathy, hereditary sensory and autonomic, type 2A (OMIM:201300)
- WWOX: Autosomal recessive cerebellar ataxia-epilepsy-intellectual disability syndrome due to WWOX deficiency (ORPHA:284282, very frequent); autosomal recessive spinocerebellar ataxia 12 (OMIM:614322, 14/14)
- XPA: xeroderma pigmentosum group A (OMIM:278700)
- YWHAG: Non-specific early-onset epileptic encephalopathy (ORPHA:442835, frequent)
- ZFHX3: spinocerebellar ataxia type 4 (OMIM:600223)
- ZSWIM6 (zinc finger SWIM-type containing 6): neurodevelopmental disorder with movement abnormalities, abnormal gait, and autistic features (OMIM:617865, 1/7)

Genes in whose patients this phenotype was looked for and not seen (1):
- SCN9A : channelopathy-associated congenital insensitivity to pain, autosomal recessive (OMIM:243000, 0/7)

Further genes annotated to more specific terms (31):
- ACOX1 (acyl-CoA oxidase 1)
- ADSS1 (adenylosuccinate synthase 1)
- ATL3 (atlastin GTPase 3)
- ATP9A (ATPase phospholipid transporting 9A)
- COX18 (cytochrome c oxidase assembly factor COX18)
- DES (desmin)
- DYSF (dysferlin)
- FASTKD2 (FASTK mitochondrial RNA regulator 2)
- FBLN5 (fibulin 5)
- FBXO38 (F-box protein 38)
- FLRT1 (fibronectin leucine rich transmembrane protein 1)
- GAN (gigaxonin)
- HADHA (hydroxyacyl-CoA dehydrogenase trifunctional multienzyme complex subunit alpha)
- HADHB (hydroxyacyl-CoA dehydrogenase trifunctional multienzyme complex subunit beta)
- HSPB1 (heat shock protein family B (small) member 1)
- IBA57 (iron-sulfur cluster assembly factor IBA57)
- IFRD1 (interferon related developmental regulator 1)
- INPP4A (inositol polyphosphate-4-phosphatase type I A)
- JPH1 (junctophilin 1)
- KLC2 (kinesin light chain 2)
- LDB3 (LIM domain binding 3)
- NDC1 (NDC1 transmembrane nucleoporin)
- PDK3 (pyruvate dehydrogenase kinase 3)
- PRKCG (protein kinase C gamma)
- PTCRA (pre T cell antigen receptor alpha)
- RAB3A (RAB3A, member RAS oncogene family)
- SCN4A (sodium voltage-gated channel alpha subunit 4)
- SPTAN1 (spectrin alpha, non-erythrocytic 1)
- SPTLC2 (serine palmitoyltransferase long chain base subunit 2)
- ST3GAL5 (ST3 beta-galactoside alpha-2,3-sialyltransferase 5)
- STIM1 (stromal interaction molecule 1)

Phenotype: Hyporeflexia
Reduction of neurologic reflexes such as the knee-jerk reaction.
Identifier: HP:0001265
Synonyms: Decreased reflex response; Decreased reflexes
Parent terms: is a Diminished deep tendon reflex
Child terms with annotated genes: Hyporeflexia of lower limbs (46); Hyporeflexia of upper limbs (15)
